# alcohol-forming long-chain fatty acyl-CoA reductase (NADP+) activity

Organism: Mus musculus
Source: Gene Ontology annotations
Aspect: molecular function
Evidence codes: EXP inferred from experiment; IEA electronic annotation; ISO sequence orthology

Catalysis of the reaction: a long-chain fatty acyl-CoA + 2 H+ + 2 NADPH = a long-chain primary fatty alcohol + CoA + 2 NADP+. A long-chain fatty acid has an aliphatic tail containing 13 to 22 carbons.

Genes annotated directly (2):
- Far1 (fatty acyl CoA reductase 1): enables, EXP PMID:15220348; IEA; ISO
- Far2 (fatty acyl CoA reductase 2): enables, IEA

Identifier: GO:0102965
Parent terms: is a oxidoreductase activity, acting on the aldehyde or oxo group of donors, NAD or NADP as acceptor
